GO term: meiotic spindle pole body
Species: Candida dubliniensis CD36
Database: Gene Ontology annotations
Description: The microtubule organizing center that forms as part of the meiotic cell cycle; functionally homologous to the animal cell centrosome.
Identifier: GO:0035974
Parent terms: is a spindle pole body
Aspect: cellular component
Evidence codes: IEA electronic annotation

Genes annotated directly: located in, IEA (10):
CD36_60210, CDC5, NUF2, CD36_29310, SEC4, CD36_16295, CD36_32280, VPS22, CMD1, SEC2
